Disease: congenital disorder of glycosylation type IIi
Species: Homo sapiens
Database: Rat Genome Database disease ontology annotations
Description: A congenital disorder of glycosylation type II that has material basis in a mutation of the COG5 gene on chromosome 7q22.3.
Identifier: DOID:0070261
Synonyms: carbohydrate deficient glycoprotein syndrome type IIi; CDG2I; CDG IIi; CDGIIi; CDG syndrome type IIi; COG5-CDG
Parent terms: is a congenital disorder of glycosylation type II; is a autosomal recessive disease
Evidence codes: IAGP association of genotype and phenotype

Genes annotated directly (3):
- COG5 (component of oligomeric golgi complex 5): IAGP from ClinVar; IAGP from OMIM; IAGP from ClinVar PMID:16199547; 7 more
- DUS4L (dihydrouridine synthase 4 like): IAGP from ClinVar PMID:25741868
- DUS4L-BCAP29 (DUS4L-BCAP29 readthrough): IAGP from ClinVar PMID:25741868
